Disease: localized scleroderma
Species: Rattus norvegicus
Database: Rat Genome Database disease ontology annotations
Description: A term used to describe a variety of localized asymmetrical SKIN thickening that is similar to those of SYSTEMIC SCLERODERMA but without the disease features in the multiple internal organs and BLOOD VESSELS. Lesions may be characterized as patches or plaques (morphea), bands (linear), or nodules.
Identifier: DOID:8472
Synonyms: circumscribed or localised scleroderma; circumscribed or localized scleroderma; Circumscribed Scleroderma; Frontal Linear Scleroderma en Coup de Sabre; Linear Scleroderma; localised morphea
Parent terms: is a skin disease; is a scleroderma
Child terms with annotated genes: disabling pansclerotic morphea (1); Sclerotylosis (1); Lipodermatosclerosis (1)
Evidence codes: ISO sequence orthology

Genes annotated directly (9):
- Cdkn1a (cyclin-dependent kinase inhibitor 1A): ISO PMID:15803328
- Csf3 (colony stimulating factor 3): ISO from CTD PMID:15863969
- Hgf (hepatocyte growth factor): treatment, ISO PMID:14712301
- Icam1 (intercellular adhesion molecule 1): ISO PMID:7916356
- Il13 (interleukin 13): ISO PMID:12920362
- Lmna (lamin A/C): ISO from CTD PMID:15726408
- Mmp1 (matrix metallopeptidase 1): ISO PMID:9804345
- Tgfb1 (transforming growth factor, beta 1): ISO PMID:7510487
- Tnf (tumor necrosis factor): ISO from CTD PMID:9843018

Further genes annotated to more specific terms (3):
Col1a1, Smarcad1, Stat4
